Disease: growth hormone insensitivity syndrome with immune dysregulation 2
Species: Xenopus tropicalis
Database: Alliance of Genome Resources disease annotations
Description: A syndrome that is characterized by short stature due to insensitivity to growth hormone and that has material basis in heterozygous mutation in the STAT5B gene on chromosome 17q21.
Identifier: DOID:0080837
Synonyms: GHISID2; growth hormone insensitivity syndrome with immune dysregulation 2, autosomal dominant; growth hormone insensitivity with immune dysregulation 2; growth hormone insensitivity with immune dysregulation 2, autosomal dominant
Parent terms: is a autosomal dominant disease; is a Growth Hormone Insensitivity with Immune Dysregulation
Evidence codes: IEA electronic annotation

Associated genes (1):
- stat5b (signal transducer and activator of transcription 5B): implicated via orthology, IEA based on STAT5B (Hsa)
